Organism: Homo sapiens
Source: Harmonizome dataset DisGeNET Gene-Disease Associations
Set type: disease
Association: gene-disease associations curated from genetic association studies
Measurement: genetic association by data aggregation from genome-wide association and other genetic association studies

Genes (16):
ACD, CD59, DCLRE1B, DKC1, F2R, GAR1, GOLPH3, NPM1, PARN, RTEL1, SHQ1, TERT, TINF2, TP53, TPP1, TRUB1

Gene set: X-Linked Dyskeratosis Congenita
Link: https://www.disgenet.org/browser/0/1/0/C1148551
